# Breast adenocarcinoma

Organism: Homo sapiens
Source: DisGeNET, curated associations
Class: Neoplastic Process

Associated genes (41):
- TP53 (tumor protein p53): score 0.46; CGI; 0 papers
- KRAS (KRas proto-oncogene, GTPase): score 0.41; CGI; 0 papers
- PIK3CA (phosphatidylinositol-4,5-bisphosphate 3-kinase catalytic subunit alpha): score 0.41; CGI; 0 papers
- ERBB2 (erb-b2 receptor tyrosine kinase 2): score 0.40; CGI; 0 papers
- ESR1 (estrogen receptor 1): score 0.38; CGI; 0 papers
- BRCA1 (BRCA1 DNA repair associated): score 0.33; CGI; 0 papers
- BRAF (B-Raf proto-oncogene, serine/threonine kinase): score 0.31; CGI; 0 papers
- GATA3 (GATA binding protein 3): score 0.31; CGI; 0 papers
- HRAS (HRas proto-oncogene, GTPase): score 0.31; CGI; 0 papers
- AKT1 (AKT serine/threonine kinase 1): score 0.30; CGI; 0 papers
- AKT2 (AKT serine/threonine kinase 2): score 0.30; CGI; 0 papers
- BRCA2 (BRCA2 DNA repair associated): score 0.30; CGI; 0 papers
- BTK (Bruton tyrosine kinase): score 0.30; CGI; 0 papers
- CASP8 (caspase 8): score 0.30; CGI; 0 papers
- CDKN1B (cyclin dependent kinase inhibitor 1B): score 0.30; CGI; 0 papers
- EP300 (EP300 lysine acetyltransferase): score 0.30; CGI; 0 papers
- ERBB4 (erb-b2 receptor tyrosine kinase 4): score 0.30; CGI; 0 papers
- FGF3 (fibroblast growth factor 3): score 0.30; CGI; 0 papers
- FGF4 (fibroblast growth factor 4): score 0.30; CGI; 0 papers
- FGFR1 (fibroblast growth factor receptor 1): score 0.30; CGI; 0 papers
- FOXA1 (forkhead box A1): score 0.30; CGI; 0 papers
- NOTCH1 (notch receptor 1): score 0.30; CGI; 0 papers
- NOTCH2 (notch receptor 2): score 0.30; CGI; 0 papers
- PDPK1 (3-phosphoinositide dependent protein kinase 1): score 0.30; CGI; 0 papers
- PIK3CB (phosphatidylinositol-4,5-bisphosphate 3-kinase catalytic subunit beta): score 0.30; CGI; 0 papers
- PTEN (phosphatase and tensin homolog): score 0.30; CGI; 0 papers
- RB1 (RB transcriptional corepressor 1): score 0.30; CGI; 0 papers
- MAP2K4 (mitogen-activated protein kinase kinase 4): score 0.30; CGI; 0 papers
- SMARCD1 (SWI/SNF related BAF chromatin remodeling complex subunit D1): score 0.30; CGI; 0 papers
- TBX3 (T-box transcription factor 3): score 0.30; CGI; 0 papers
- ARID1A (AT-rich interaction domain 1A): score 0.30; CGI; 0 papers
- BAP1 (BRCA1 associated deubiquitinase 1): score 0.30; CGI; 0 papers
- INPP4B (inositol polyphosphate-4-phosphatase type II B): score 0.30; CGI; 0 papers
- HERC2 (HECT and RLD domain containing E3 ubiquitin protein ligase 2): score 0.30; CGI; 0 papers
- MAP3K13 (mitogen-activated protein kinase kinase kinase 13): score 0.30; CGI; 0 papers
- NCOR1 (nuclear receptor corepressor 1): score 0.30; CGI; 0 papers
- CHEK2 (checkpoint kinase 2): score 0.30; CGI; 0 papers
- PBRM1 (polybromo 1): score 0.30; CGI; 0 papers
- ARID1B (AT-rich interaction domain 1B): score 0.30; CGI; 0 papers
- PALB2 (partner and localizer of BRCA2): score 0.30; CGI; 0 papers
- BRIP1 (BRCA1 interacting DNA helicase 1): score 0.30; CGI; 0 papers

UMLS: C0858252
